GO term: oocyte maturation
Species: Sus scrofa
Database: Gene Ontology annotations
Description: A developmental process, independent of morphogenetic (shape) change, that is required for an oocyte to attain its fully functional state. Oocyte maturation commences after reinitiation of meiosis commonly starting with germinal vesicle breakdown, and continues up to the second meiotic arrest prior to fertilization.
Identifier: GO:0001556
Parent terms: is a developmental process involved in reproduction; is a cell maturation; part of oocyte development
Child terms with annotated genes: meiotic cell cycle process involved in oocyte maturation (4)
Aspect: biological process
Evidence codes: IBA biological aspect of ancestor; IDA direct assay; IEA electronic annotation; ISS sequence or structural similarity

Genes annotated directly (7):
- PABPC1L (poly(A) binding protein cytoplasmic 1 like): involved in, IBA; IEA
- RLN2 (relaxin 2): involved in, IDA PMID:21272344
- ZAR1L (zygote arrest 1 like): involved in, IBA
- ZAR1 (zygote arrest 1): involved in, IBA
- YTHDF2 (YTH N6-methyladenosine RNA binding protein F2): involved in, IEA
- LOC100512212 (oocyte-secreted protein 2): involved in, IEA
- MOS (MOS proto-oncogene, serine/threonine kinase): involved in, ISS; IEA

Further genes annotated to more specific terms (4):
EDN1, EDNRA, NPPC, NPR2
